MINOCYCLINE HYDROCHLORIDE
Homo sapiens, Probes & Drugs

Targets (12):
- TGR: biochemical pActivity 4.5
- MAPT (microtubule associated protein tau): biochemical pActivity 5.08
- RECQL (RecQ like helicase): biochemical pActivity 4.4
- FBXO3 (F-box protein 3): biochemical pActivity 4.7
- MCL1 (MCL1 apoptosis regulator, BCL2 family member): cellular pActivity 5.03
- LMNA (lamin A/C): biochemical pActivity 4.8
- TDP1 (tyrosyl-DNA phosphodiesterase 1): biochemical pActivity 5.2
- HIF1A (hypoxia inducible factor 1 subunit alpha): biochemical pActivity 4.9
- GAA (alpha glucosidase): biochemical pActivity 4.32
- POLB (DNA polymerase beta): biochemical pActivity 5.25
- SKA: biochemical pActivity 7.02
- KDM4E (lysine demethylase 4E): biochemical pActivity 5.5
